Organism: Candida dubliniensis CD36
Source: Gene Ontology annotations
Aspect: cellular component
Evidence codes: IEA electronic annotation

Genes annotated directly (1):
- GLC7 (type 1 serine/threonine-protein phosphatase catalytic subunit): part of, IEA

GO term: DPS complex
A protein serine/threonine phosphatase complex that in S. pombe consists of the proteins Dis2, Ppn1, and Swd22.
Identifier: GO:1990567
Parent terms: is a protein serine/threonine phosphatase complex
